Satb1 (special AT-rich sequence binding protein 1) (part 1 of 4)
Mus musculus, TFLink, small- and large-scale evidence

Targets (11655):
1110004F10Rik, 1500011B03Rik, 1700010I14Rik, 1700012B07Rik, 1700018F24Rik, 1700020L13Rik, 1700056E22Rik, 1700064H15Rik, 1700113H08Rik, 1810010H24Rik, 1810024B03Rik, 1810049J17Rik, 1810062G17Rik, 2010109A12Rik, 2010315B03Rik, 2200002D01Rik, 2210016L21Rik, 2310009B15Rik, 2310022A10Rik, 2310033P09Rik, 2310057M21Rik, 2310061I04Rik, 2410002F23Rik, 2510039O18Rik, 2610008E11Rik,
2610021A01Rik, 2610028H24Rik, 2610318N02Rik, 2700049A03Rik, 2810021J22Rik, 2810408A11Rik, 3110001I22Rik, 3110070M22Rik, 3300002I08Rik, 3830408C21Rik, 4833439L19Rik, 4921504E06Rik, 4930404H24Rik, 4930503L19Rik, 4930519G04Rik, 4930519P11Rik, 4930522L14Rik, 4930523C07Rik, 4930524J08Rik, 4930544D05Rik, 4930550C14Rik, 4930553M12Rik, 4930558K02Rik, 4931422A03Rik, 4933406P04Rik,
4933407L21Rik, 4933408J17Rik, 4933424G06Rik, 4933427D14Rik, 4933430I17Rik, 5730522E02Rik, 6430548M08Rik, 6430550D23Rik, 6820408C15Rik, 8030441M13Rik, 9130213A22Rik, 9130230L23Rik, 9430015G10Rik, 9430069I07Rik, 9530068E07Rik, A130051J06Rik, A130057D12Rik, A330017A19Rik, A430033K04Rik, A630001G21Rik, A630095N17Rik, A730061H03Rik, A830005F24Rik, A930002H24Rik, A930003A15Rik,
A930004D18Rik, A930033H14Rik, AA474408, Aaas, Aacs, Aadacl2fm1, Aagab, Aak1, Aamdc, Aamp, Aar2, Aars1, Aars2, Aarsd1, Aasdh, Aasdhppt, Aatf, AB124611, Abca1, Abca17, Abca2, Abca3, Abca4, Abca5, Abca7,
Abca8a, Abcb10, Abcb1b, Abcb4, Abcb6, Abcb7, Abcb8, Abcb9, Abcc1, Abcc10, Abcc2, Abcc4, Abcc5, Abcd1, Abcd3, Abcd4, Abce1, Abcf1, Abcf2, Abcf3, Abcg2, Abcg3, Abcg4, Abhd10, Abhd11,
Abhd12, Abhd13, Abhd14a, Abhd14b, Abhd15, Abhd16a, Abhd16b, Abhd17a, Abhd17b, Abhd17c, Abhd18, Abhd2, Abhd3, Abhd4, Abhd5, Abhd6, Abhd8, Abi1, Abi2, Abi3, Abitram, Abl1, Abl2, Ablim1, Ablim2,
Abr, Abracl, Abraxas1, Abraxas2, Abt1, Abtb1, Abtb2, Abtb3, Acaa1a, Acaa2, Acaca, Acacb, Acad10, Acad11, Acad12, Acad8, Acad9, Acadl, Acadm, Acads, Acadsb, Acadvl, Acap1, Acap2, Acap3,
Acat1, Acat2, Acbd3, Acbd4, Acbd5, Acbd6, Acbd7, Accs, Acd, Acer2, Acer3, Ache, Acin1, Aco1, Aco2, Acot13, Acot2, Acot5, Acot6, Acot7, Acot8, Acot9, Acox1, Acox3, Acp1,
Acp2, Acp3, Acp5, Acp6, Acp7, Acsf2, Acsf3, Acsl1, Acsl3, Acsl4, Acss1, Acss2, Actb, Actg1, Actg2, Actl6a, Actl6b, Actn1, Actn2, Actn3, Actn4, Actr10, Actr1a, Actr1b, Actr2,
Actr3, Actr5, Actr6, Actr8, Acvr1, Acvr1b, Acvr1c, Acvr2a, Acvr2b, Acvrl1, Acy1, Acyp1, Adam10, Adam12, Adam15, Adam17, Adam19, Adam33, Adam9, Adamts10, Adamts15, Adamts17, Adamts3, Adamts6, Adamts7,
Adamtsl2, Adamtsl5, Adap1, Adar, Adarb1, Adat1, Adat3, Adck1, Adck2, Adck5, Adcy3, Adcy7, Adcy9, Add1, Add3, Adgb, Adgra2, Adgra3, Adgrb1, Adgrb2, Adgrb3, Adgre4, Adgre5, Adgrg1, Adgrg5,
Adgrl1, Adgrl2, Adh5, Adhfe1, Adi1, Adipor1, Adipor2, Adk, Adnp, Adnp2, Ado, Adora2a, Adora2b, Adora3, Adpgk, Adprh, Adprm, Adprs, Adra1a, Adrb2, Adrm1, Adsl, Adss1, Adss2, Aebp2,
Aen, Afap1, Afap1l1, Afdn, Aff1, Aff4, Afg1l, Afg2a, Afg3l1, Afg3l2, Afmid, Afp, Aftph, Aga, Agap3, Agbl3, Agbl5, Agfg1, Agfg2, Aggf1, Agk, Agl, Ago1, Ago2, Ago3,
Agpat1, Agpat2, Agpat3, Agpat4, Agpat5, Agps, Agrn, Agrp, Agtpbp1, Agtrap, Ahctf1, Ahcy, Ahcyl1, Ahcyl2, Ahdc1, Ahi1, Ahsa1, Ahsa2, Ahsg, AI854703, AI987944, Aida, Aif1, Aif1l, Aifm1,
Aifm3, Aig1, Aim2, Aimp1, Aimp2, Aip, Aipl1, Aire, Airim, Ajuba, Ak2, Ak3, Ak4, Ak5, Ak6, Ak9, Akain1, Akap1, Akap10, Akap11, Akap13, Akap17b, Akap7, Akap8, Akap8l,
Akap9, Akip1, Akirin1, Akirin2, Akna, Akr1a1, Akr1b1, Akr1b10, Akr1c12, Akr1c13, Akr1e1, Akr7a5, Akt1, Akt1s1, Akt2, Akt3, Aktip, Alad, Alas1, Alas2, Alcam, Aldh16a1, Aldh18a1, Aldh1a7, Aldh1b1,
Aldh1l2, Aldh2, Aldh3a2, Aldh3b1, Aldh4a1, Aldh6a1, Aldh7a1, Aldh9a1, Aldoa, Aldoart2, Alg1, Alg10, Alg11, Alg12, Alg13, Alg14, Alg2, Alg3, Alg5, Alg6, Alg8, Alg9, Alkbh1, Alkbh2, Alkbh3,
Alkbh4, Alkbh5, Alkbh6, Alkbh7, Alkbh8, Alms1, Alox8, Aloxe3, Alpl, Als2, Als2cl, Alyref, Alyref2, Amacr, Ambra1, Amd1, Amdhd1, Amdhd2, Amer1, Amfr, Amhr2, Amigo1, Amigo2, Amigo3, Ammecr1,
Ammecr1l, Amn1, Amotl1, Ampd2, Ampd3, Amy1, Amz1, Amz2, Anapc1, Anapc10, Anapc11, Anapc13, Anapc15, Anapc16, Anapc2, Anapc4, Anapc5, Anapc7, Ang, Angel1, Angel2, Angpt1, Angptl2, Angptl4, Ank,
Ank2, Ank3, Ankdd1b, Ankfy1, Ankhd1, Ankib1, Ankle1, Ankle2, Ankmy2, Ankra2, Ankrd10, Ankrd12, Ankrd13a, Ankrd13b, Ankrd13c, Ankrd13d, Ankrd16, Ankrd17, Ankrd2, Ankrd22, Ankrd23, Ankrd24, Ankrd26, Ankrd27, Ankrd28,
Ankrd35, Ankrd37, Ankrd39, Ankrd40, Ankrd42, Ankrd44, Ankrd46, Ankrd48, Ankrd50, Ankrd52, Ankrd53, Ankrd54, Ankrd55, Ankrd6, Ankrd60, Ankrd9, Anks1, Anks3, Anks6, Ankzf1, Anln, Ano10, Ano6, Ano8, Anp32a,
Anp32b, Anp32e, Antkmt, Antxr1, Antxr2, Anxa1, Anxa10, Anxa11, Anxa2, Anxa4, Anxa5, Anxa6, Anxa7, Aopep, Aox1, Ap1ar, Ap1b1, Ap1g1, Ap1g2, Ap1m1, Ap1s1, Ap1s2, Ap1s3, Ap2a1, Ap2a2,
Ap2b1, Ap2m1, Ap2s1, Ap3b1, Ap3d1, Ap3m1, Ap3m2, Ap3s1, Ap3s2, Ap4b1, Ap4e1, Ap4m1, Ap4s1, Ap5b1, Ap5m1, Ap5s1, Ap5z1, Apaf1, Apba3, Apbb1, Apbb1ip, Apbb2, Apbb3, Apc, Apeh,
Apex1, Apex2, Aph1a, Aph1b, Aph1c, Api5, Apip, Aplf, Aplp2, Apmap, Apobec1, Apobec3, Apobr, Apoe, Apoh, Apol7e, Apold1, Apoo, Apool, App, Appbp2, Appl1, Appl2, Aprt, Aptx,
Aqp11, Aqp4, Aqp9, Aqr, Araf, Arap1, Arap2, Arb2a, Arc, Arcn1, Areg, Arel1, Arf1, Arf2, Arf3, Arf4, Arf5, Arf6, Arfgap1, Arfgap2, Arfgap3, Arfgef1, Arfgef2, Arfgef3, Arfip1,
Arfip2, Arfrp1, Arg1, Arglu1, Arhgap1, Arhgap10, Arhgap11a, Arhgap12, Arhgap15, Arhgap17, Arhgap18, Arhgap19, Arhgap20, Arhgap21, Arhgap22, Arhgap23, Arhgap24, Arhgap25, Arhgap26, Arhgap27, Arhgap30, Arhgap31, Arhgap32, Arhgap33, Arhgap35,
Arhgap39, Arhgap4, Arhgap45, Arhgap5, Arhgap6, Arhgap9, Arhgdia, Arhgdib, Arhgef1, Arhgef10, Arhgef10l, Arhgef11, Arhgef16, Arhgef17, Arhgef18, Arhgef19, Arhgef2, Arhgef25, Arhgef3, Arhgef39, Arhgef40, Arhgef6, Arhgef7, Arhgef9, Arid1a,
Arid1b, Arid2, Arid3a, Arid3b, Arid3c, Arid4a, Arid4b, Arid5a, Arid5b, Arih1, Arih2, Ark2n, Arl1, Arl10, Arl11, Arl13b, Arl14ep, Arl15, Arl16, Arl2, Arl2bp, Arl3, Arl4a, Arl4c, Arl4d,
Arl5a, Arl5b, Arl5c, Arl6, Arl6ip1, Arl6ip4, Arl6ip5, Arl6ip6, Arl8b, Armc1, Armc10, Armc5, Armc6, Armc7, Armc8, Armc9, Armcx1, Armcx2, Armcx3, Armcx4, Armcx5, Armcx6, Armh1, Armh3, Arnt,
Arpc1a, Arpc1b, Arpc2, Arpc3, Arpc4, Arpc5, Arpc5l, Arpp19, Arpp21, Arrb1, Arrb2, Arrdc1, Arrdc2, Arrdc3, Arsa, Arsb, Arsg, Arsk, Art2b, Art3, Art4, Art5, Arv1, Arvcf, Arx,
As3mt, Asah1, Asap1, Asap2, Asap3, Asb1, Asb13, Asb15, Asb16, Asb2, Asb3, Asb4, Asb6, Asb7, Asb8, Ascc1, Ascc2, Ascc3, Ascl4, Ascl5, Asf1a, Asf1b, Asgr1, Ash1l, Ash2l,
Asic3, Asic5, Asl, Asnsd1, Asph, Asphd1, Aspm, Asprv1, Aspscr1, Asrgl1, Ass1, Aste1, Astl, Asxl1, Asxl2, Atad1, Atad2, Atad2b, Atad3a, Atad5, Atat1, Atcay, Ate1, Atf1, Atf2,
Atf4, Atf5, Atf6, Atf6b, Atf7, Atf7ip, Atg10, Atg101, Atg12, Atg13, Atg14, Atg16l1, Atg16l2, Atg2a, Atg2b, Atg3, Atg4a, Atg4b, Atg4c, Atg4d, Atg5, Atg7, Atg9a, Atg9b, Atic,
Atl1, Atl2, Atl3, Atm, Atmin, Atn1, Atoh8, Atosa, Atosb, Atox1, Atp10a, Atp10d, Atp11a, Atp11b, Atp11c, Atp13a1, Atp13a2, Atp13a3, Atp13a4, Atp1a1, Atp1a2, Atp1b1, Atp1b2, Atp1b3, Atp23,
Atp2a2, Atp2a3, Atp2b1, Atp2b4, Atp2c1, Atp5f1a, Atp5f1b, Atp5f1c, Atp5f1d, Atp5f1e, Atp5if1, Atp5mc1, Atp5mc2, Atp5mc3, Atp5me, Atp5mf, Atp5mg, Atp5mj, Atp5mk, Atp5pb, Atp5pd, Atp5pf, Atp5po, Atp6ap1, Atp6ap2,
Atp6v0a1, Atp6v0a2, Atp6v0b, Atp6v0c, Atp6v0d1, Atp6v0d2, Atp6v0e, Atp6v1a, Atp6v1b2, Atp6v1c1, Atp6v1d, Atp6v1e1, Atp6v1f, Atp6v1g2, Atp6v1h, Atp7a, Atp7b, Atp8a1, Atp8a2, Atp8b2, Atp8b4, Atp8b5, Atp9a, Atp9b, Atpaf1,
Atpaf2, Atpsckmt, Atr, Atrip, Atrn, Atrnl1, Atrx, Atxn1, Atxn1l, Atxn2, Atxn2l, Atxn3, Atxn7, Atxn7l1, Atxn7l2, Atxn7l3, Atxn7l3b, AU040320, AU041133, Auh, Aunip, Aup1, Aurka, Aurkaip1, Aurkb,
Aven, Avl9, Avpi1, AW146154, AW554918, Axdnd1, Axin1, Axin2, Axl, Azi2, Azin1, Azin2, B230217C12Rik, B230307C23Rik, B2m, B3galnt2, B3galt2, B3galt4, B3galt5, B3galt6, B3gat3, B3glct, B3gnt2, B3gnt5, B3gnt7,
B3gnt8, B430218F22Rik, B430305J03Rik, B4galnt1, B4galnt3, B4galt1, B4galt3, B4galt4, B4galt5, B4gat1, B9d1, B9d2, Babam1, Babam2, Bacc1, Bace1, Bach1, Bach2, Bad, Bag1, Bag2, Bag3, Bag4, Bag5, Bag6,
Bahcc1, Baiap2, Baiap2l1, Baiap3, Bak1, Bambi, Banf1, Banp, Bap1, Bard1, Barhl1, Barx2, Basp1, Batf, Batf2, Batf3, Bax, Baz1a, Baz1b, Baz2a, Baz2b, BB014433, Bbc3, Bbip1, Bbof1,
Bbs1, Bbs10, Bbs12, Bbs4, Bbs9, Bbx, BC024978, BC025920, BC035044, BC049762, BC051142, BC106179, Bcap29, Bcap31, Bcar3, Bcas2, Bcas3, Bcat1, Bcat2, Bccip, Bcdin3d, Bckdha, Bckdhb, Bckdk, Bcl10,
Bcl11a, Bcl11b, Bcl2, Bcl2a1a, Bcl2a1b, Bcl2a1c, Bcl2a1d, Bcl2l1, Bcl2l11, Bcl2l12, Bcl2l13, Bcl2l14, Bcl2l15, Bcl2l2, Bcl3, Bcl6, Bcl6b, Bcl7a, Bcl7b, Bcl7c, Bcl9, Bcl9l, Bclaf1, Bclaf3, Bcor,
Bcorl1, Bcr, Bcs1l, Bdh1, Bdh2, Bdp1, Becn1, Begain, Bend3, Bend4, Bend5, Bend6, Best1, Bet1, Bet1l, Bfar, Bfsp2, Bhlha15, Bhlhb9, Bhlhe40, Bicd2, Bicdl1, Bid, Bin2, Bin3,
Birc2, Birc3, Birc5, Birc6, Blcap, Blk, Blm, Blmh, Blnk, Bloc1s1, Bloc1s2, Bloc1s3, Bloc1s4, Bloc1s5, Bloc1s6, Bltp1, Bltp3b, Blvra, Blvrb, Blzf1, Bmal1, Bmf, Bmi1, Bmp2k, Bmp7,
Bmpr2, Bms1, Bmyc, Bnc1, Bnip1, Bnip2, Bnip3, Bnip3l, Bod1, Bod1l, Bola1, Bola2, Bola3, Boll, Bop1, Bora, Borcs5, Borcs6, Borcs7, Borcs8, Bpgm, Bphl, Bpnt1, Bpnt2, Bptf,
Braf, Brap, Brat1, Brca1, Brca2, Brcc3, Brd1, Brd10, Brd2, Brd3, Brd4, Brd7, Brd8, Brd9, Brdt, Brf1, Brf2, Bri3, Bri3bp, Brip1, Brix1, Brk1, Brme1, Brms1, Brms1l,
Brox, Brpf1, Brpf3, Brsk2, Brwd1, Brwd3, Bscl2, Bsdc1, Bsg, Bsn, Bspry, Bst1, Bst2, Btaf1, Btbd1, Btbd10, Btbd16, Btbd19, Btbd2, Btbd6, Btbd7, Btbd8, Btbd9, Btc, Btd,
Btf3, Btf3l4, Btg1, Btg2, Btg3, Btla, Btn1a1, Btnl10, Btrc, Bub1, Bub1b, Bub3, Bud13, Bud23, Bud31, Bysl, Bzw1, Bzw2, C1d, C1galt1, C1galt1c1, C1qbp, C1ql4, C1qtnf1, C1qtnf6,
C1ra, C1rl, C2, C2cd2, C2cd2l, C2cd3, C2cd5, C5ar1, C730034F03Rik, C8g, Ca12, Ca13, Ca2, Ca7, Ca9, Caap1, Cab39, Cab39l, Cabcoco1, Cabin1, Cables1, Cables2, Cabp1, Cabyr, Cacfd1,
Cacna1a, Cacna1c, Cacna1e, Cacna1g, Cacna1s, Cacna2d2, Cacna2d4, Cacnb1, Cacnb2, Cacnb3, Cacng1, Cacng2, Cacng4, Cactin, Cacul1, Cacybp, Cad, Cadm1, Cadm4, Cage1, Calcb, Calcoco1, Calcrl, Calhm2, Calhm5,
Calhm6, Calm1, Calm2, Calm3, Calr, Calr3, Calu, Camk1d, Camk1g, Camk2a, Camk2b, Camk2d, Camk2g, Camk2n2, Camkk1, Camkk2, Camkmt, Camkv, Caml, Camsap1, Camsap2, Camsap3, Camta1, Camta2, Cand1,
Cand2, Cant1, Canx, Cap1, Cap2, Capn1, Capn10, Capn15, Capn2, Capn3, Capn7, Capns1, Caprin1, Caprin2, Caps2, Capsl, Capza1, Capza2, Capzb, Card11, Card19, Card6, Carf, Carhsp1, Carinh,
Carm1, Carnmt1, Cars1, Cars2, Casc3, Casd1, Cask, Caskin2, Casp1, Casp2, Casp3, Casp4, Casp6, Casp8, Casp8ap2, Casp9, Cass4, Cast, Castor1, Castor2, Casz1, Cat, Catip, Catsper2, Catspere2,
Catsperg1, Catsperz, Cbarp, Cbfa2t2, Cbfa2t3, Cbfb, Cbl, Cblb, Cblc, Cbll1, Cbln3, Cbr1, Cbr3, Cbr4, Cbx1, Cbx2, Cbx4, Cbx5, Cbx6, Cbx7, Cbx8, Cby1, Cc2d1a, Cc2d1b, Ccar1,
Ccar2, Ccdc102a, Ccdc107, Ccdc116, Ccdc117, Ccdc12, Ccdc122, Ccdc124, Ccdc125, Ccdc126, Ccdc127, Ccdc13, Ccdc134, Ccdc137, Ccdc138, Ccdc14, Ccdc141, Ccdc146, Ccdc148, Ccdc15, Ccdc157, Ccdc162, Ccdc163, Ccdc167, Ccdc17,
Ccdc171, Ccdc174, Ccdc177, Ccdc18, Ccdc181, Ccdc184, Ccdc186, Ccdc187, Ccdc191, Ccdc196, Ccdc22, Ccdc25, Ccdc28a, Ccdc28b, Ccdc30, Ccdc32, Ccdc34, Ccdc38, Ccdc40, Ccdc43, Ccdc47, Ccdc50, Ccdc51, Ccdc57, Ccdc59,
Ccdc6, Ccdc61, Ccdc62, Ccdc63, Ccdc66, Ccdc69, Ccdc71, Ccdc71l, Ccdc73, Ccdc74a, Ccdc77, Ccdc78, Ccdc8, Ccdc82, Ccdc83, Ccdc85b, Ccdc85c, Ccdc86, Ccdc87, Ccdc88a, Ccdc88b, Ccdc88c, Ccdc9, Ccdc90b, Ccdc91,
Ccdc92, Ccdc92b, Ccdc93, Ccdc97, Ccdc9b, Cchcr1, Ccin, Ccl25, Ccl3, Ccl4, Ccl6, Ccl9, Ccm2, Ccn4, Ccna2, Ccnb1, Ccnb2, Ccnc, Ccnd1, Ccnd2, Ccnd3, Ccndbp1, Ccne1, Ccne2, Ccnf,
Ccng1, Ccng2, Ccnh, Ccni, Ccnj, Ccnjl, Ccnk, Ccnl1, Ccnl2, Ccno, Ccnq, Ccnt1, Ccnt2, Ccny, Ccnyl1, Ccp110, Ccpg1, Ccr1, Ccr2, Ccr4, Ccr5, Ccr7, Ccr8, Ccr9, Ccs,
Ccser1, Ccser2, Cct2, Cct3, Cct4, Cct5, Cct6b, Cct7, Cct8, Ccz1, Cd101, Cd151, Cd160, Cd164, Cd180, Cd1d1, Cd1d2, Cd2, Cd200, Cd200r1, Cd200r3, Cd200r4, Cd226, Cd244a, Cd247,
Cd24a, Cd27, Cd274, Cd28, Cd2ap, Cd2bp2, Cd300ld3, Cd300lf, Cd320, Cd33, Cd37, Cd3d, Cd3e, Cd3g, Cd4, Cd40lg, Cd44, Cd46, Cd47, Cd48, Cd5, Cd52, Cd53, Cd55, Cd59b,
Cd6, Cd68, Cd69, Cd72, Cd74, Cd79b, Cd81, Cd82, Cd83, Cd84, Cd86, Cd8a, Cd8b1, Cd9, Cd93, Cd96, Cd99l2, Cdadc1, Cdan1, Cdc123, Cdc14a, Cdc14b, Cdc16, Cdc20, Cdc20b,
Cdc23, Cdc25a, Cdc25b, Cdc25c, Cdc26, Cdc27, Cdc34, Cdc37, Cdc37l1, Cdc40, Cdc42, Cdc42bpa, Cdc42bpg, Cdc42ep2, Cdc42ep3, Cdc42ep4, Cdc42se1, Cdc42se2, Cdc45, Cdc50a, Cdc50b, Cdc5l, Cdc6, Cdc7, Cdc73,
Cdca2, Cdca3, Cdca4, Cdca5, Cdca7, Cdca7l, Cdca8, Cdh1, Cdh17, Cdh23, Cdh24, Cdh3, Cdin1, Cdip1, Cdipt, Cdiptos, Cdk1, Cdk10, Cdk11b, Cdk12, Cdk13, Cdk14, Cdk16, Cdk17, Cdk19,
Cdk2, Cdk20, Cdk2ap1, Cdk2ap2, Cdk4, Cdk5, Cdk5r1, Cdk5rap1, Cdk5rap2, Cdk5rap3, Cdk6, Cdk7, Cdk8, Cdk9, Cdkal1, Cdkl1, Cdkl2, Cdkl3, Cdkl4, Cdkl5, Cdkn1a, Cdkn1b, Cdkn1c, Cdkn2aip, Cdkn2c,
Cdkn2d, Cdkn3, Cdnf, Cdon, Cdpf1, Cdr1, Cdr2, Cds2, Cdt1, Cdv3, Cdyl, Cdyl2, Ceacam1, Ceacam2, Cebpa, Cebpb, Cebpd, Cebpg, Cebpz, Cebpzos, Cecr2, Celf1, Celf2, Celf5, Celf6,
Celsr1, Celsr2, Celsr3, Cemip2, Cenatac, Cenpa, Cenpb, Cenpc1, Cenpe, Cenpf, Cenph, Cenpi, Cenpk, Cenpl, Cenpm, Cenpn, Cenpo, Cenpp, Cenpq, Cenps, Cenpt, Cenpu, Cenpv, Cenpw, Cenpx,
Cep104, Cep112, Cep120, Cep128, Cep131, Cep135, Cep152, Cep162, Cep164, Cep170, Cep19, Cep192, Cep250, Cep290, Cep295, Cep295nl, Cep350, Cep41, Cep44, Cep55, Cep57, Cep57l1, Cep63, Cep68, Cep70,
Cep72, Cep76, Cep78, Cep83, Cep85, Cep89, Cep95, Cep97, Cept1, Cercam, Cerk, Cerkl, Cers2, Cers4, Cers5, Cers6, Cert1, Cetn2, Cetn3, Cetn4, Cfap119, Cfap126, Cfap144, Cfap157, Cfap184,
Cfap20, Cfap20dc, Cfap210, Cfap221, Cfap298, Cfap300, Cfap36, Cfap410, Cfap44, Cfap45, Cfap46, Cfap52, Cfap53, Cfap54, Cfap57, Cfap61, Cfap73, Cfap74, Cfap77, Cfap91, Cfap97, Cfdp1, Cfi, Cfl1, Cfl2,
Cflar, Cfp, Cgas, Cggbp1, Cgn, Cgnl1, Cgrrf1, Chac1, Chac2, Chad, Chaf1a, Chaf1b, Champ1, Chchd1, Chchd2, Chchd2l2, Chchd3, Chchd4, Chchd5, Chchd6, Chchd7, Chd1, Chd1l, Chd2, Chd3,
Chd4, Chd6, Chd7, Chd8, Chd9, Chdh, Chek1, Chek2, Cherp, Chfr, Chga, Chic2, Chid1, Chil5, Chka, Chkb, Chm, Chmp1a, Chmp1b2, Chmp2a, Chmp2b, Chmp3, Chmp4b, Chmp5, Chmp6,
Chmp7, Chn1, Chordc1, Chp1, Chpf, Chpf2, Chpt1, Chrac1, Chrdl2, Chrm5, Chrna9, Chrnb3, Chrnd, Chrne, Chrng, Chst10, Chst11, Chst12, Chst14, Chst15, Chst2, Chsy1, Chtf18, Chtf8, Chtop,
Chuk, Churc1, Ciao1, Ciao2a, Ciao2b, Ciao3, Ciapin1, Ciart, Cib1, Cibar1, Cic, Ciita, Cilk1, Cimap2, Cimap3, Cimip4, Cimip5, Cinp, Cip2a, Cipc, Cirbp, Ciroz, Cirsr, Cisd1, Cisd2,
Cisd3, Cish, Cit, Cited2, Ciz1, Ckap2, Ckap2l, Ckap5, Ckb, Cklf, Cks1b, Cks2, Clasp1, Clasp2, Clasrp, Clba1, Clcc1, Clcf1, Clcn2, Clcn3, Clcn4, Clcn5, Clcn6, Clcn7, Cldn10,
Cldn12, Cldn23, Cldn34c1, Cldn4, Cldn7, Cldnd1, Clec12a, Clec16a, Clec1b, Clec2d, Clec2i, Clec4a1, Clec4a2, Clec4a3, Clec4a4, Clec4d, Clec4n, Clhc1, Clic1, Clic4, Clic5, Clint1, Clip1, Clk1, Clk2,
Clk3, Clk4, Cln3, Cln5, Cln6, Cln8, Clns1a, Clock, Clp1, Clpb, Clpp, Clptm1, Clptm1l, Clpx, Clrn2, Clspn, Clstn3, Clta, Cltb, Cltc, Cltrn, Clu, Cluh, Clvs2, Clybl,
Cmah, Cmas, Cmc1, Cmc2, Cmc4, Cmip, Cmpk1, Cmss1, Cmtm3, Cmtm4, Cmtm6, Cmtm7, Cmtr1, Cmtr2, Cnbd2, Cnbp, Cndp2, Cnep1r1, Cnih1, Cnih3, Cnih4, Cnksr3, Cnn3, Cnnm2, Cnnm3,
Cnnm4, Cnot1, Cnot10, Cnot11, Cnot12, Cnot2, Cnot3, Cnot4, Cnot6, Cnot6l, Cnot7, Cnot8, Cnot9, Cnp, Cnppd1, Cnpy2, Cnpy3, Cnpy4, Cnr1, Cnr2, Cnst, Cntd1, Cntfr, Cntln, Cntnap1,
Cntnap2, Cntnap5c, Cntrl, Cntrob, Coa3, Coa4, Coa5, Coa6, Coa7, Coa8, Coasy, Cobll1, Cog1, Cog2, Cog3, Cog4, Cog5, Cog6, Cog7, Cog8, Coil, Col11a2, Col15a1, Col16a1, Col1a1,
Col25a1, Col27a1, Col4a6, Col7a1, Colgalt1, Colq, Commd1, Commd10, Commd1b, Commd2, Commd3, Commd4, Commd5, Commd6, Commd7, Commd8, Commd9, Comt, Comtd1, Cop1, Copa, Copb1, Copb2, Cope, Copg1,
Copg2, Cops2, Cops4, Cops5, Cops6, Cops7a, Cops7b, Cops8, Cops9, Copz1, Coq10a, Coq10b, Coq2, Coq3, Coq4, Coq5, Coq6, Coq7, Coq8a, Coq8b, Coq9, Coro1a, Coro1b, Coro1c, Coro2a,
Coro2b, Coro7, Cotl1, Cox10, Cox11, Cox14, Cox15, Cox16, Cox17, Cox18, Cox19, Cox20, Cox4i1, Cox5a, Cox5b, Cox5b-ps, Cox6a1, Cox6a2, Cox6b1, Cox6b2, Cox6c, Cox7a2, Cox7a2l, Cox7b, Cox7c,
Cox8a, Coxfa4, Coxfa4l3, Cpa3, Cpap, Cpb1, Cpd, Cpeb2, Cpeb3, Cpeb4, Cped1, Cplane1, Cplane2, Cplx3, Cpm, Cpne1, Cpne2, Cpne3, Cpne7, Cpox, Cpped1, Cpq, Cpsf1, Cpsf2, Cpsf3,
Cpsf4, Cpsf4l, Cpsf6, Cpsf7, Cpt1a, Cpt2, Cptp, Cpxm1, Cr1l, Cr2, Cracdl, Cracr2a, Cracr2b, Cradd, Cramp1, Crat, Crb1, Crbn, Crcp, Creb1, Creb3, Creb3l1, Creb3l2, Crebl2, Crebrf,
Crebzf, Creg1, Creld1, Creld2, Crem, Crim1, Crip1, Crip2, Cript, Cripto, Crisp1, Crispld2, Crk, Crkl, Crlf1, Crlf2, Crlf3, Crls1, Crmp1, Crnkl1, Crocc, Crot, Crtap, Crtc1, Crtc2,
Crtc3, Cry2, Cryba4, Crybg2, Crygn, Cryl1, Cryz, Cryzl1, Cryzl2, Cs, Csde1, Cse1l, Csf1, Csf2ra, Csf2rb, Csf2rb2, Csgalnact1, Csgalnact2, Csk, Csmd3, Csn1s1, Csn1s2a, Csn1s2b, Csnk1a1, Csnk1d,
Csnk1e, Csnk1g1, Csnk1g2, Csnk1g3, Csnk2a1, Csnk2a2, Csnk2b, Cspp1, Csrnp1, Csrnp2, Csrp1, Csrp3, Cst3, Cst7, Cstad, Cstb, Cstdc2, Cstf1, Cstf2, Cstf2t, Cstf3, Ctbp1, Ctbp2, Ctbs, Ctc1,
Ctcf, Ctdnep1, Ctdp1, Ctdsp1, Ctdsp2, Ctdspl2, Ctf1, Cth, Ctif, Ctla2a, Ctla2b, Ctla4, Ctnna1, Ctnna3, Ctnnal1, Ctnnb1, Ctnnbip1, Ctnnbl1, Ctnnd1, Ctns, Ctps2, Ctr9, Ctsa, Ctsb, Ctsc,
Ctsd, Ctse, Ctsh, Ctsl, Ctso, Ctss, Ctsz, Cttnbp2, Cttnbp2nl, Ctu1, Ctu2, Ctxn2, Cuedc1, Cuedc2, Cul1, Cul2, Cul3, Cul4a, Cul4b, Cul5, Cul7, Cul9, Cuta, Cutc, Cux1,
Cux2, Cwc15, Cwc22, Cwc25, Cwc27, Cwf19l1, Cwf19l2, Cxcl10, Cxcl5, Cxcr4, Cxcr5, Cxcr6, Cxxc1, Cxxc5, Cyb561, Cyb561a3, Cyb561d1, Cyb561d2, Cyb5b, Cyb5d1, Cyb5d2, Cyb5r1, Cyb5r4, Cyb5rl, Cyba,
Cybb, Cybc1, Cyc1, Cycs, Cyfip2, Cyhr1, Cyp11a1, Cyp1b1, Cyp20a1, Cyp27a1, Cyp2j9, Cyp2r1, Cyp2t4, Cyp2u1, Cyp2w1, Cyp39a1, Cyp46a1, Cyp4f13, Cyp4f16, Cyp4v3, Cyp51, Cyp7b1, Cyren, Cyria, Cyrib,
Cysltr1, Cysltr2, Cysrt1, Cystm1, Cyth1, Cyth2, Cyth3, Cytip, Czib, D130043K22Rik, D16Ertd472e, D17H6S53E, D2hgdh, D3Ertd751e, D5Ertd579e, D630039A03Rik, D630045J12Rik, D830039M14Rik, D8Ertd738e, D930020B18Rik, D930048N14Rik, Daam1, Dab2ip, Dach2, Dact3,
Dad1, Dag1, Daglb, Dalrd3, Dap, Dap3, Dapk1, Dapk2, Dapk3, Dapp1, Dars1, Dars2, Daxx, Dazap1, Dazap2, Dbf4, Dbi, Dbil5, Dbn1, Dbnl, Dbp, Dbr1, Dbt, Dcaf1, Dcaf10,
Dcaf11, Dcaf12, Dcaf13, Dcaf15, Dcaf17, Dcaf4, Dcaf5, Dcaf6, Dcaf7, Dcaf8, Dcakd, Dcbld1, Dcbld2, Dcdc2a, Dcdc2b, Dck, Dclk1, Dclk2, Dclre1a, Dclre1b, Dclre1c, Dcp1a, Dcp1b, Dcp2, Dcph1,
Dcps, Dcst1, Dctd, Dctn1, Dctn2, Dctn3, Dctn4, Dctn5, Dctn6, Dctpp1, Dcun1d1, Dcun1d2, Dcun1d3, Dcun1d4, Dcun1d5, Dda1, Ddah2, Ddb1, Ddb2, Ddc, Ddhd1, Ddhd2, Ddi2, Ddias, Ddit3,
Ddit4, Ddn, Ddo, Ddost, Ddr1, Ddrgk1, Ddt, Ddx1, Ddx10, Ddx11, Ddx17, Ddx18, Ddx19a, Ddx19b, Ddx20, Ddx21, Ddx23, Ddx24, Ddx25, Ddx27, Ddx31, Ddx39a, Ddx39b, Ddx3x, Ddx3y,
Ddx41, Ddx42, Ddx43, Ddx46, Ddx47, Ddx49, Ddx50, Ddx51, Ddx52, Ddx54, Ddx55, Ddx56, Ddx59, Ddx6, Ddx60, Deaf1, Decr1, Decr2, Dedd, Dedd2, Def6, Def8, Defb18, Defb2, Defb36,
Degs1, Degs1l, Dek, Dele1, Dennd10, Dennd11, Dennd1a, Dennd1b, Dennd1c, Dennd2c, Dennd2d, Dennd3, Dennd4a, Dennd4b, Dennd4c, Dennd5a, Dennd6a, Dennd6b, Denr, Depdc1a, Depdc1b, Depdc5, Depdc7, Deptor, Dera,
Derl1, Derl2, Derl3, Derpc, Desi1, Desi2, Det1, Dexi, Dffa, Dffb, Dgat1, Dgat2, Dgcr2, Dgcr6, Dgcr8, Dgka, Dgkd, Dgke, Dgkg, Dgkq, Dgkz, Dglucy, Dguok, Dhcr24, Dhcr7,
Dhdds, Dhfr, Dhodh, Dhps, Dhrs1, Dhrs11, Dhrs13, Dhrs3, Dhrs4, Dhrs7, Dhrs7b, Dhtkd1, Dhx15, Dhx16, Dhx29, Dhx30, Dhx32, Dhx33, Dhx34, Dhx35, Dhx36, Dhx37, Dhx38, Dhx40, Dhx57,
Dhx58, Dhx8, Dhx9, Diablo, Diaph1, Diaph2, Diaph3, Dicer1, Dido1, Dimt1, Dio2, Dip2a, Dip2b, Dip2c, Dipk1a, Dipk1b, Dipk2a, Diras2, Dis3, Dis3l, Dis3l2, Disc1, Disp1, Disp2, Dixdc1,
Dkc1, Dlat, Dld, Dlec1, Dleu7, Dlg1, Dlg3, Dlg4, Dlgap3, Dlgap4, Dlgap5, Dlk1, Dlk2, Dll3, Dll4, Dlst, Dlx1, Dlx2, Dlx4, Dmac1, Dmac2, Dmac2l, Dmap1, Dmtf1, Dmwd,
Dmxl1, Dna2, Dnaaf1, Dnaaf10, Dnaaf11, Dnaaf19, Dnaaf4, Dnaaf5, Dnah17, Dnah6, Dnah7c, Dnai1, Dnai4, Dnai7, Dnaja1, Dnaja2, Dnaja3, Dnaja4, Dnajb1, Dnajb11, Dnajb12, Dnajb13, Dnajb14, Dnajb2, Dnajb4,
Dnajb5, Dnajb6, Dnajb9, Dnajc1, Dnajc10, Dnajc11, Dnajc12, Dnajc13, Dnajc14, Dnajc15, Dnajc16, Dnajc17, Dnajc18, Dnajc19, Dnajc2, Dnajc21, Dnajc22, Dnajc24, Dnajc25, Dnajc27, Dnajc28, Dnajc3, Dnajc30, Dnajc4, Dnajc5,
Dnajc5b, Dnajc5g, Dnajc6, Dnajc7, Dnajc8, Dnajc9, Dnal1, Dnal4, Dnali1, Dnase1l1, Dnase1l3, Dnase2a, Dnhd1, Dnlz, Dnm1, Dnm1l, Dnm2, Dnm3, Dnmt1, Dnmt3a, Dnmt3b, Dnpep, Dnph1, Dntt, Dnttip1,
Dnttip2, Dock10, Dock11, Dock2, Dock3, Dock4, Dock5, Dock7, Dock8, Dock9, Dohh, Dok1, Dok2, Dok4, Dok6, Dolk, Dolpp1, Donson, Dop1a, Dop1b, Dot1l, Dpagt1, Dpcd, Dpep2, Dpf1,
Dpf2, Dpf3, Dph1, Dph2, Dph3, Dph5, Dph6, Dph7, Dpm1, Dpm2, Dpm3, Dpp3, Dpp4, Dpp8, Dpp9, Dpy19l1, Dpy19l3, Dpy19l4, Dpy30, Dpysl2, Dr1, Dram1, Dram2, Drap1, Drc1,
Drc10, Drc12, Drc2, Drc3, Drc8, Drd1, Drg1, Drg2, Drosha, Dse, Dsel, Dsn1, Dst, Dstyk, Dtd1, Dtd2, Dtl, Dtna, Dtnb, Dtnbp1, Dtwd1, Dtwd2, Dtx1, Dtx2, Dtx3,
Dtx3l, Dtx4, Dtymk, Duoxa1, Dus1l, Dus2, Dus3l, Dus4l, Dusp1, Dusp10, Dusp11, Dusp12, Dusp13, Dusp14, Dusp15, Dusp16, Dusp19, Dusp2, Dusp22, Dusp23, Dusp28, Dusp4, Dusp5, Dusp6, Dusp7,
Dut, Dvl1, Dvl2, Dvl3, Dxo, Dym, Dync1h1, Dync1i2, Dync1li1, Dync1li2, Dync2h1, Dync2i1, Dync2li1, Dynll1, Dynll2, Dynlrb1, Dynlrb2, Dynlt1, Dynlt2b, Dynlt3, Dynlt4, Dynlt5, Dyrk1a, Dyrk1b, Dyrk2,
Dyrk3, Dzank1, Dzip1, Dzip3, E030030I06Rik, E130114P18Rik, E130116L18Rik, E130208F15Rik, E2f1, E2f2, E2f3, E2f4, E2f5, E2f6, E2f7, E2f8, E4f1, Eaf1, Eaf2, Eapp, Ears2, Ebag9, Ebf1, Ebna1bp2, Ebp,
Ebpl, Ecd, Ece1, Ece2, Echdc1, Echdc3, Echs1, Eci1, Eci2, Ecm1, Ecpas, Ecsit, Ect2, Eda2r, Edaradd, Edc3, Edc4, Edem1, Edem2, Edem3, Edf1, Edn1, Edrf1, Eea1, Eed,
Eef1a1, Eef1akmt1, Eef1akmt2, Eef1akmt3, Eef1akmt4, Eef1b2, Eef1d, Eef1e1, Eef1g, Eef2, Eef2k, Eef2kmt, Eefsec, Eeig1, Eeig2, Eepd1, Efcab11, Efcab14, Efcab7, Efcab8, Efcab9, Efhc1, Efhd2, Efl1, Efna1
